Organism: Caenorhabditis elegans
Source: TFLink, small-scale evidence

Targets (1):
- mab-3 (Protein male abnormal 3): chromatin immunoprecipitation assay, inferred by curator [GTRD, ORegAnno]; PMID 26578589, 27924024, 11003845

Transcription factor: tra-1 (Sex-determining transformer protein 1)
